Organism: Homo sapiens
Source: miEAA, GO Annotations indirect mature

microRNAs (19):
hsa-miR-1224-3p, hsa-miR-1260a, hsa-miR-1260b, hsa-miR-139-3p, hsa-miR-26b-5p, hsa-miR-3680-5p, hsa-miR-3922-5p, hsa-miR-4254, hsa-miR-4267, hsa-miR-4308, hsa-miR-4690-3p, hsa-miR-4786-5p, hsa-miR-483-3p, hsa-miR-5685, hsa-miR-6736-3p, hsa-miR-6793-3p, hsa-miR-6856-3p, hsa-miR-7113-3p, hsa-miR-7844-5p

microRNA set: N-acetylglucosamine-6-phosphate deacetylase activity (GO:0008448)
